Organism: Rattus norvegicus
Source: Rat Genome Database disease ontology annotations
Evidence codes: ISO sequence orthology

Genes annotated directly (1):
- Zfp644 (zinc finger protein 644): ISO from OMIM; ISO from ClinVar PMID:25741868

Disease: Myopia 21, Autosomal Dominant
Identifier: DOID:9003525
Synonyms: MYP21; ZNF644-RELATED CONDITION
Parent terms: is a myopia
